# endoplasmic reticulum tubular network organization

Organism: Candida dubliniensis CD36
Source: Gene Ontology annotations
Aspect: biological process
Evidence codes: IEA electronic annotation

A process that is carried out at the cellular level which results in the assembly, arrangement of constituent parts, or disassembly of the endoplasmic reticulum (ER) tubular network. The ER tubular network is the ER part that that has membranes with high curvature in cross-section.

Genes annotated directly (1):
- CD36_84070 (uncharacterized protein): acts upstream of or within, IEA

Further genes annotated to more specific terms (2):
CD36_03960, CD36_22340

Identifier: GO:0071786
Synonyms: endoplasmic reticulum tubular network organisation; ER tubular network organisation; ER tubular network organization
Parent terms: is a endoplasmic reticulum organization
Child terms with annotated genes: endoplasmic reticulum tubular network membrane organization (2)
